Disease: Myeloid/lymphoid neoplasm associated with FGFR1 rearrangement
Species: Homo sapiens
Database: Orphanet rare diseases and associated genes
Description: A rare, malignant, neoplastic disease characterized by clonal proliferation of myeloid and/or lymphoid precursors harboring translocations or insertions involving the chromosome band 8p11 and the FGFR1 gene, in the blood, bone marrow and often other tissues as well (spleen, liver, lymph nodes, breast, etc.). It usually presents as myeloproliferative neoplasm with eosinophilia, T lymphoblastic lymphoma with eosinophilia or, less frequently, acute myeloid leukemia. The presenting signs and symptoms include eosinophilia, leukocytosis with leukemoid reaction, monocytosis, fatigue, sweating, weight loss, lymphadenopathy, splenomegaly and/or hepatomegaly. Extranodal involvement may include the tonsils, lungs and breasts.
Identifier: ORPHA:168953
Parent terms: is a Myeloid/lymphoid neoplasms associated with eosinophilia and abnormality of PDGFRA, PDGFRB, FGFR1 or JAK2

Associated genes (1):
- FGFR1 (fibroblast growth factor receptor 1): part of a fusion gene, PMID:23489324
